Organism: Mus musculus
Source: Enrichr library MGI Mammalian Phenotype 2017
Set type: genes associated with a phenotype

Genes (13):
Cdk6 Fli1 Foxp3 Fubp1 Fut7 Ifng Il6st Jak1 Ly6a Mpl Osmr Rgs18 Zfpm1

Set: MP:0008255 decreased megakaryocyte cell number
